Organism: Homo sapiens
Source: MSigDB 2026.2.Hs, BioCarta pathways

Members (19):
ADCY1, ARHGEF1, F2, F2R, F2RL3, GNA12, GNA13, GNAQ, MAP3K7, PIK3CA, PIK3CG, PIK3R1, PLCB1, PPP1R12B, PRKCA, PRKCB, PTK2B, RHOA, ROCK1

Set: BIOCARTA_PAR1_PATHWAY
Thrombin signaling and protease-activated receptors. Thrombin is an extracellular protease that is involved in the clotting of blood and inflammation through its action on platelets and endothelial cells in the vasculature and that plays a role in thrombosis and myocardial infarction. The protease activated receptors PAR1 and PAR4 are cellular targets of thrombin signaling and members of the G-protein coupled receptor gene family. Both of these receptors are cleaved in their N-terminus by thrombin, unmasking a portion of the receptor sequence that acts itself as a tethered peptide ligand that activates the receptor. The tethered ligand that activates PAR1 is SFLLRN and the tethered ligand that activates PAR4 is GYPGQV. Other members of the family include PAR2 which is activated by trypsin rather than thrombin and PAR3 which seems to play a role in the activation of other PARs but does not itself transduce a signal directly. Addition of peptide agonist exogenously in solution can also activate PAR1, PAR2 and PAR4. PAR1 activation may be involved in the dilation of arteries during inflammation through the action of thrombin on endothelial cells and in platelet activation by thrombin during clotting. PAR1 and PAR2 activation cause bronchodilation in airway and may protect against asthma. PAR 4 activation by thrombin activates platelets during clotting and mice lacking PAR4 have impaired clotting and platelets that do not respond to thrombin signaling. The action of thrombin on PAR1 and PAR4 on platelets and endothelial cells may also contribute to vascular permeability and inflammation. Activated PARs appear to couple primarily through Gq-mediated stimulation of inositol phosphate metabolism and intracellular calcium levels to activate platelets. PAR1 and PAR4 also appear to couple to multiple G-proteins and transduce signals through more than one G-protein mediated pathway in some circumstances. Signaling by PAR1 and PAR4 through Galpha12 pathways couples to Rho signaling and changes in cytoskeletal structure and cell shape. Gi activation does not appear necessary for platelet activation by PAR1 or PAR4, and platelet activation by these receptors requires an ADP signal perhaps acting through the platelet-associated purinergic receptor P2Y12. Gi-coupled signaling may play a role in mitogenic PAR signaling in some settings through Map kinase activation. Activation of Rho by PAR1 can induce cellular transformation through a Galpha12 mediated mechanism and sustained rho-dependent phosphorylation of the myosin light chain by PAR1 contributes to cytoskeletal changes and activation of platelets. Since the activation of PARs by protease cleavage is irreversible the primary mechanism for down-regulation of the PAR signaling cascade appears to be internalization and degradation of PAR receptors.
